Osteolysis
Homo sapiens, DisGeNET, all sources

UMLS: C4721411
Class: Pathologic Function

Score 0.3 or more (7):
- ANTXR2 (ANTXR cell adhesion molecule 2)
- IBSP (integrin binding sialoprotein)
- TNFRSF11B (TNF receptor superfamily member 11b)
- PTHLH (parathyroid hormone like hormone)
- SPP1 (secreted phosphoprotein 1)
- TNF (tumor necrosis factor)
- TNFSF11 (TNF superfamily member 11)

Score 0.1 to 0.3 (55):
APC, ATP7A, BRAF, BUB1, BUB1B, CAV1, SCARB2, CTSC, CCR6, COL3A1, CCN2, CTNNB1, CTSK, EXT1, EXT2, FGFR1, GBA1, GJB2, HLA-DRB1, HNRNPA1, HNRNPA2B1, HPGD, IDH1, IDH2, IL1RN,
IRF5, KRAS, LMNA, NOTCH2, NOTCH3, PDGFRB, PTH1R, RB1, SLCO2A1, TP53, UROS, VCP, VDR, IKBKG, ELP1, TNFRSF11A, SQSTM1, BUB3, TRIP13, PIGL, CEP57, GJB6, CHEK2, ZBTB20, MBTPS2,
SLC29A3, ELMO2, PERP, TRPV3, SH3PXD2B
